# Gustatory areas, layer 4

Organism: Mus musculus
Source: Enrichr library Allen Brain Atlas
Set type: genes expressed above or below the brain average in a brain structure
Resource: http://www.brain-map.org/

Up-regulated or higher (301):
Abcb11 Abcc9 Abtb1 Acbd6 Aco1 Adamts9 Adck1 Adgra2 Adgrl2 Adh5 Afap1l1 Aga Ager Aknad1 Aldh1b1 Aldh3a1 Alg6 Alkbh8 Anapc13 Angpt2 Angptl3 Anks3 Apom Arl5c Armc8
Ascc1 Atp1a1 B4galt6 Bag4 Baz2a Bnip3 C11ORF57 C12ORF71 C17ORF49 C19ORF44 C19ORF60 C21ORF59 C4ORF26 C4ORF33 Cant1 Casp3 Ccdc81 Ccdc83 Ccdc86 CCL21 Ccl5 Cd180 Cd300ld Cdc34 Cep55
Cflar Chit1 Clic5 Clps Clspn Cnnm3 Cnot1 Cnot4 Cnr2 Commd10 Commd4 Cox19 Cry2 Crybb1 Cwc22 Cwc25 Cyb5b Cytip Dab2ip Diablo Disc1 Dkk2 Dnaaf5 Dnajc21 Dnttip2
Drc4 Dut E2f4 E2f7 Efhd2 Egr4 Ehbp1 Eid3 Eif2b4 Eloc Emid1 Enpp6 Entpd5 Ep300 Epn2 Ercc4 Ess2 Evx2 Exosc2 F11r Fancg Fat1 Fat3 Fbf1 Fbxo42
Fgd2 Fgl1 Foxd2 Fras1 Fzd2 G2e3 Gadl1 Gcc1 Gcc2 Gimap8 Glis1 Gmip Gmnn Grpr Haao Hao2 Hddc3 Hes5 Hint2 Hnf1a Hnrnpf Hook2 Hoxa3 Hoxb2 Hoxc11
Hoxc6 Hsd11b1 Hsd17b14 Htr2a Ikbkb Insig2 Irx6 Itga2b Kat14 Katnal1 Kcnh5 Elk3 Kctd11 KIAA0101 Larp1 Lcn10 Leng9 Lgals12 Lins1 LOC100129361 Lrrc57 Macrod2 Mbd2 Meaf6 Med1
Mep1a Mertk Hgf Metap2 Mgat5b Mindy4 Mip Mixl1 Mob1a Mgat2 MORC2 Mpdu1 Mrm3 Mrpl58 Mrps21 Msh4 Myl4 Myo10 Myof Myrip Naa16 Nectin3 Nfatc4 Nfyb Ntm
Nudt1 Nudt14 Olfm1 Omg Or10p1 Or52d1 Otud6a P2rx1 Paics Pakap Paox Pars2 Pcdha6 Pcif1 Pcnx2 Pcsk9 Pde4b Pde6d Pdgfa Pdgfd Pds5b Pias4 Pigk PIH1D3 Pik3r5
Pitx3 Pkdrej Plaur Plk4 Polr2k Pou5f1 Ppfia3 Ppm1g Ppm1k Ppp1r3c Ppp1r3f Ptn Ptrh2 Rab9 Rabif Rad18 Rars2 Rbm15b Rdh12 Rnaseh1 Rnf138 Rnf146 Rnf151 Rnf38 Rom1
Rorb Rpusd1 Rtl1 Rundc3b Rxrg S100a9 Samd4b Scn11a Sdk1 Secisbp2l Selplg Sh3gl3 Slc10a7 Dda1 Slc25a10 Slc25a44 Slc30a4 Slc4a11 Slc5a1 Slitrk5 Slpi Smndc1 Snrnp35 Snx18 Sox18
Spats2l Spire1 Srr Ssr4 St14 St6gal2 Stub1 Sumo1 Synpo2l Tapbp Tbcd Tbrg1 Tbxa2r Tcea3 Thap2 Thop1 Timm8b Tlx2 Tmem120b Tmem215 Tmod4 Tmpo Trak2 Trpc4ap Tslp
Tspan17 Tstd2 Tyrobp Tyw2 Ubl5 Ush1c Usp10 Vkorc1l1 Vps72 Vps8 Wdr12 Wdr33 Wsb2 Yju2 Ypel3 Zbed3 Zbtb24 Zbtb34 Zc3h6 Zdhhc2 Zdhhc5 Zfp410 Zfp637 Zfp697 Zfyve27
Zmynd15

Down-regulated or lower (300):
A4galt, Abhd4, Acp2, Acrv1, Actn2, Adad2, Adamts6, Agtrap, Ahcy, Ahcyl2, Aldh1a2, Alpk3, Ampd3, Amtn, Amy2b, Ankrd22, Ankrd44, Anxa4, Apeh, APOBEC3B, Aqp7, Arl2bp, Arrdc1, Asf1a, Atad5,
Atp13a4, Atp5pf, Atp7b, B3gnt5, Bcs1l, Bloc1s1, Boll, Brf2, C11ORF74, C17ORF99, C18ORF8, C19ORF38, C1ORF50, C1ORF52, C2, C2ORF82, C5ORF46, Cacybp, Caprin2, Carns1, Ccdc146, Cd200r1, Cd320, Cd69, Cdc42ep5,
Cdh23, Cdkl4, Cenpn, Ces4a, Cfd, Chpt1, Cib1, Ckap2l, Cldn10, Clic6, Clpb, Clrn3, Cma1, Cmtm8, Col4a4, Cox16, Cryba2, Crygn, Crygs, Scp2, Ctrc, Cyb5rl, Cyp51, Dek, Depdc1a,
Dera, Dhrs7c, Dlec1, Dnajc19, Dpep2, Dpysl3, Ears2, Eras, Fam181b, Fam184a, Fam76b, Fbxo28, Fcer1a, Fchsd2, Fermt3, Fgf14, Fos, Fpgs, Fscn3, Fxyd4, Gabrg1, Gast, Gdpd4, Glra2, Gmps,
Gnb3, Gp2, Gpat3, Gpr156, Grk2, Grm6, Hao1, Haus1, Hemgn, Higd1a, Hspb8, Hyal1, Ift70b, Il17rb, Il18rap, Il1r2, Il4i1, Il5, Ints4, Iqcf1, Irgm1, Itgax, Itgb1, Jun, Junb,
Kbtbd2, Kcnd3, Kcne3, Kdm4c, KIAA0040, KIAA1217, Kirrel2, Krt27, Krt81, Lamp2, Lct, Lgals2, Lgals3bp, Lilrb4a, Lmo1, LOC100505767, LOC730159, Lpar6, Lrrc14b, Lrrc20, Ltbp1, Ly6g6d, MAGEA11, Magel2, Map3k1,
Marchf8, Mc3r, Mcm8, Mep1b, Mfsd2a, Mfsd6l, Mgmt, Mkrn1, Mkrn2, Mmp7, Mogat2, Mpg, Mrap2, Ms4a7, Mthfd2, Mtm1, Mtrr, Myl12b, Nacc1, Nars2, Ndst4, Nfil3, Ninj1, Nme8, Ntrk1,
Nts, Nup58, Odf1, Or10v1, Or1m1, Or51s1, Or6s1, Orai1, P3h2, Pah, Palb2, Pappa, Pappa2, Parva, Pbld1, Pde6b, Pdlim2, Pgk2, Pign, Pigt, Pik3r3, Pla2g12a, Pla2r1, Ppef1, Ppie,
Ppp1r3b, Prkag3, Prr18, Ptges3l, Qrsl1, Rab11a, Rab9b, Rarres2, Rbm27, Rgs3, Rnf128, Rnf170, Rpe65, Rpl3l, Rpn2, Rps17, Rwdd4a, S100a16, S100a3, Sbno2, Scara5, Scn7a, Sdhaf3, Sdr9c7, Sectm1b,
Sh3tc2, Sirt1, Slc13a3, Slc16a3, Slc25a15, Slc35a3, Slc35e1, Slc38a4, Slc45a3, Slc7a13, Smc5, Smpd2, Sntb1, Snx4, Srebf1, Stard9, Stk36, STRA13, Surf6, Taf9b, Tafa4, Tagln2, Tas1r3, TAS2R41, TAS2R60,
Tbc1d16, Tdrd1, Tespa1, Thsd4, Tifa, Tlr7, Tmem184b, Tmem190, Tmem80, Tmprss6, Tmub1, Tmx1, Tmx3, Tnfsf13b, Tnni3, TP63, Tpcn2, Treml2, Trim31, Trim56, Trim68, Trim9, Ttr, Txnip, Txnrd1,
Tyr, Ubqlnl, Upk3a, Usp9x, Utf1, UTP14C, Vangl1, Vcl, Vwa3a, Vwce, Vwde, Wbp2nl, Wdr31, Wfdc9, Yod1, Zbtb41, Zcchc17, Zcrb1, Zfand2b, Zfp69, Zfp800, Zfp90, ZNF502, Zscan5b, Zswim5
